response to nutrient levels
Escherichia coli K-12, Gene Ontology annotations

Any process that results in a change in state or activity of a cell or an organism (in terms of movement, secretion, enzyme production, gene expression, etc.) as a result of a stimulus reflecting the presence, absence, or concentration of nutrients.

Identifier: GO:0031667
Parent terms: is a response to stimulus
Child terms with annotated genes: sulfur utilization (5); response to nutrient (2); carbohydrate utilization (1); carbon utilization (11); nitrogen utilization (10); cellular response to nutrient levels (45); response to starvation (53)
Aspect: biological process
Evidence codes: IDA direct assay

Genes annotated directly (1):
- btsS (high-affinity pyruvate receptor): involved in, IDA PMID:28469239

Further genes annotated to more specific terms (81):
yhjX, spoT, iraP, rutD, phoQ, rutE, glpE, ddpX, hyaB, tauB, sanA, rutA, rutF, ytfK, cynT, iraM, mazG, hyaC, relE, aspA, rlmJ, leuB, glaH, phoU, ftsY,
mgtS, yeaG, appY, gltB, argT, dps, appA, dcyD, yhgH, nfeF, psiE, ssuE, pyrS, malX, phoR, hofM, cspD, uspD, btsT, hofQ, ykgM, ssuC, hyaA, hofO, glnA,
tcyJ, tauC, cstA, tauA, rutB, can, rutC, zinT, hofP, rhsD, waaH, gltD, ssuB, adhE, rplK, tcyL, sspA, gabP, rsd, crp, gpp, ahpC, tcyP, ssuD, tas,
ssuA, fecA, hofN, relA, uspC, nfuA
